Relations of Homo sapiens BRCA1 in MSigDB transcription factor motif sets, through Pathway Commons

BRCA1 has its expression controlled by BPTF; FOXA1; NR1H4; RXRA; SP1; STAT1.